CARTPT (Homo sapiens): relations recorded in curated interaction databases

CARTPT interacts with CDK5RAP3 (BioGRID) [PMID 33961781]; CDKN2C (BioGRID) [PMID 33961781]; CEACAM1 (IntAct/BioGRID) [PMID 21982860]; CEACAM6 (IntAct/BioGRID) [PMID 21982860]; COL6A1 (BioGRID) [PMID 33961781]; DUSP3 (BioGRID) [PMID 33961781]; ECI2 (BioGRID) [PMID 33961781]; FAM20C (IntAct) [PMID 22582013]; FTO (BioGRID) [PMID 33961781]; GATD1 (BioGRID) [PMID 33961781]; GSK3B (BioGRID) [PMID 33961781]; IBA57 (BioGRID) [PMID 33961781]; IDH3B (BioGRID) [PMID 33961781]; KDM5C (BioGRID) [PMID 33961781]; KIF3A (BioGRID) [PMID 33961781]; LAMC1 (BioGRID) [PMID 33961781]; LETM1 (BioGRID) [PMID 33961781]; LRWD1 (BioGRID) [PMID 33961781]; LYRM4 (BioGRID) [PMID 33961781]; MED30 (BioGRID) [PMID 33961781]; MEIS1 (BioGRID) [PMID 33961781]; MEIS2 (IntAct/BioGRID) [PMID 32296183]; NFS1 (BioGRID) [PMID 33961781]; ORC2 (BioGRID) [PMID 33961781]; ORC3 (BioGRID) [PMID 33961781].
CARTPT interacts with PHKB (BioGRID) [PMID 33961781]; PLS1 (BioGRID) [PMID 33961781]; PNPO (BioGRID) [PMID 33961781]; PPFIA1 (BioGRID) [PMID 33961781]; PRPS1 (BioGRID) [PMID 33961781]; PRPS2 (BioGRID) [PMID 33961781]; PTER (BioGRID) [PMID 33961781]; RBCK1 (BioGRID) [PMID 33961781]; RHBDD1 (BioGRID) [PMID 33961781]; RNF31 (BioGRID) [PMID 33961781]; S100A2 (BioGRID) [PMID 33961781]; SDHB (BioGRID) [PMID 17634068]; SNTB2 (BioGRID) [PMID 33961781]; SNX27 (BioGRID) [PMID 33961781]; SPC25 (BioGRID) [PMID 33961781]; SSNA1 (BioGRID) [PMID 33961781]; TRMU (BioGRID) [PMID 33961781]; UBA5 (BioGRID) [PMID 33961781]; UTP6 (BioGRID) [PMID 33961781]; YBEY (BioGRID) [PMID 33961781].